GO term: spinal cord association neuron differentiation
Species: Sus scrofa
Database: Gene Ontology annotations
Description: The process in which neuroepithelial cells in the neural tube acquire specialized structural and/or functional features of association neurons. Association neurons are cells located in the dorsal portion of the spinal cord that integrate sensory input. Differentiation includes the processes involved in commitment of a cell to a specific fate.
Identifier: GO:0021527
Synonyms: spinal cord dorsal interneuron differentiation
Parent terms: is a cell differentiation in spinal cord; is a central nervous system neuron differentiation; part of dorsal spinal cord development
Aspect: biological process
Evidence codes: IEA electronic annotation

Genes annotated directly (2):
- LHX1 (LIM homeobox 1): involved in, IEA
- LHX5 (LIM homeobox 5): involved in, IEA
